Organism: Rattus norvegicus
Source: Gene Ontology annotations
Aspect: biological process
Evidence codes: IEA electronic annotation; ISO sequence orthology; ISS sequence or structural similarity

Genes annotated directly (3):
- Mims1: involved in, ISO
- Oma1 (OMA1 zinc metallopeptidase): involved in, IEA; ISO
- Opa1 (OPA1, mitochondrial dynamin like GTPase): involved in, ISS; ISO

GO term: mitochondrial inner membrane fusion
The membrane organization process that joins two mitochondrial inner membranes to form a single membrane.
Identifier: GO:1990627
Synonyms: mitochondrion inner membrane fusion
Parent terms: is a inner mitochondrial membrane organization; part of mitochondrial fusion
